# Kupffer cells, Liver

Organism: Mus musculus
Source: singleCellBase
Tissue: Liver

Markers, PMID 30283141 (4):
- Irf7 (interferon regulatory factor 7)
- Cd68 (CD68 antigen)
- Adgre1 (adhesion G protein-coupled receptor E1)
- Clec4f (C-type lectin domain family 4, member f)

Markers, PMID 31747600 (7):
- Cd163 (CD163 antigen)
- Cd68 (CD68 antigen)
- Clec4f (C-type lectin domain family 4, member f)
- Cpvl (carboxypeptidase, vitellogenic-like)
- Marco (macrophage receptor with collagenous structure)
- Spic (Spi-C transcription factor (Spi-1/PU.1 related))
- Vsig4 (V-set and immunoglobulin domain containing 4)

Markers, PMID 31784108 (5):
- C1qb (complement component 1, q subcomponent, beta polypeptide)
- C1qa (complement component 1, q subcomponent, alpha polypeptide)
- Csf1r (colony stimulating factor 1 receptor)
- Clec4f (C-type lectin domain family 4, member f)
- C1qc (complement component 1, q subcomponent, C chain)

Markers, PMID 32663195 (4):
Cd68, Adgre1, Clec4f, Ptprc

Papers: Single-cell transcriptomics of 20 Mouse organs creates a Tabula Muris | Intestinal IL-17R Signaling Constrains IL-18-Driven Liver Inflammation by the Regulation of Microbiome-Derived Products | Type I Interferon Signaling Disrupts the Hepatic Urea Cycle and Alters Systemic Metabolism to Suppress T Cell Function | Hemolysis transforms liver macrophages into antiinflammatory erythrophagocytes
